Gene group: Cholinergic receptors nicotinic subunits (CHRN)
Species: Homo sapiens
Database: HGNC gene groups
Description: Nicotinic acetylcholine receptors, or nAChRs, are cholinergic receptors that form ligand-gated ion channels in the plasma membranes of certain neurons and on the presynaptic and postsynaptic sides of the neuromuscular junction. As ionotropic receptors, nAChRs are directly linked to ion channels and do not use second messengers (as metabotropic receptors do). Nicotinic acetylcholine receptors are the best-studied of the ionotropic receptors.   Like the other type of acetylcholine receptor - muscarinic acetylcholine receptor (mAChR) - nAChR is triggered by the binding of the neurotransmitter acetylcholine (ACh). Just as muscarinic receptors are named such because they are also activated by muscarine, nicotinic receptors can be opened not only by acetylcholine but also by nicotine —hence the name 'nicotinic.'   In insects, the cholinergic system is limited to the central nervous system. In contrast, neuronal receptors are found in both the central nervous system and the peripheral nervous system of mammals. Mammalian neuromuscular receptors are found in the neuromuscular junctions of somatic muscles ; stimulation of these receptors causes muscular contraction.
Identifier: HGNC group 173
Parent terms: subgroup of Cholinergic receptors; subgroup of Ligand gated ion channels

Members (16):
CHRNA7, CHRNB4, CHRND, CHRNB1, CHRNE, CHRNA2, CHRNA6, CHRNG, CHRNA9, CHRNB3, CHRNA10, CHRNA4, CHRNB2, CHRNA1, CHRNA5, CHRNA3
